Transcription factor: ZNF606 (zinc finger protein 606)
Species: Homo sapiens
Database: ChEA3 tissue library, osteoblast
Content: genes co-expressed with the factor in samples of this tissue

Co-expressed genes (300):
ZNF225, N4BP2L2, ZNF333, ZNF546, ZNF529, TMEM67, CLN5, SCART1, ZNF37BP, BAZ2B, ZNF471, TBC1D32, RP11-484L7.1, EFCAB6, GK5, ZNF37A, AGO3, CD160, ARIH1, CSPG4P12, TBCK, ATM, RP11-1023L17.1, WHAMMP3, PGBD2,
TMEM106B, LRIG2, FMO5, APPBP2, FAM227A, PTEN, CYP46A1, GTF2IP7, TTC34, ZNF717, ZNF568, ZNF571, UBE2Q2P1, DNAH1, ZC3H14, SNX14, ZNF638, ZNF527, DCDC2B, TIGD1, B4GALNT2, MBTD1, KCTD18, PARGP1, ZNF814,
KANSL1L, UBN2, BCLAF3, EFHC1, ZNF808, CCDC180, B3GALNT2, ABO, ZNF91, ZFP14, GOLGA2P11, VMAC, TRAPPC3L, PDXDC2P, RP11-646I6.3, PCMTD1, CTD-2554C21.2, RB1CC1, EPC1, CARF, ZBP1, SFT2D2, ABHD18, CCDC40, ZDHHC15,
CFL1P1, ZNF737, RPS4XP5, ZNF284, MPDZ, ODAD1, ANKRD20A19P, ZNF233, TECRL, CREBRF, FBXL20, TBL1XR1, CCDC162P, ZMYM2, CCDC144BP, ZNF549, ZNF708, MBD5, CFAP69, ZNF493, FCRL5, CPLANE1, ACSM3, LPAR6, UPK3B,
SNX13, LECT2, SPG11, SHPRH, SEC14L5, TRIM13, ATG14, ANKRD36, HELZ, RAB11FIP1P1, EPN3, SBF2, BLTP1, ZNF436, JMY, DYRK1A, SERPINA10, ZNF780A, DELEC1, RP11-274B21.1, MDM4, ZNF780B, TOGARAM1, ERVW-1, VPS13B,
POFUT3, ZNF426, CLIP4, PCNX2, FBXL4, VMP1, DPY19L1P1, DOP1A, SCAI, ZNF75A, RP11-484L7.2, TCP11L2, ADH4, VPS8, GOLGA2P5, DST, EPS15, GVQW1, ZNF268, BRWD1, CROCCP3, RP11-188C12.2, GATAD1, PROM1, PLEKHM1P1,
INTU, NPIPB4, CDK13, ICA1L, ZNF234, RGSL1, POU5F2, ACAP2, CTBP2P8, TTC14, DNM1P51, AP3B2, S100PBP, RP11-317B17.4, CATSPERE, TOR1AIP2, BMS1P2, GCSAML, NXNL2, ESCO1, UBR2, SZT2, INPP5B, MCM9, TTN,
CD180, TUT4, ADAM32, KLHL36, DENND2C, RABGAP1L, PLG, ADGB, TRPM7, HIPK3, PATJ, DMXL1, GOLM2, DDR2, UBE2Q2P2, LASP1NB, CSPG4P10, ANKRD10, PEX1, ABCA9, VGLL3, RBMS3, ATOSA, FBXW7, ZNF652,
BCAS3, FRS2, TEX35, ZMYM5, TASOR, NRDE2, ZNF765, CAPS2, RP11-455G16.1, ZNF345, ZSCAN30, KLHL24, RP11-9J18.1, SLC38A6, DNAH7, TBC1D12, SCYL3, ARHGAP15, RUFY3, ASB4, ZNF846, SLC1A6, VPS50, SLC30A7, RCOR3,
ZNF555, XRN1, LRCH3, ZSCAN23, ANGEL2, BMPR1A, SMAD2, RP11-632K20.7, FBXO15, EFCAB13, USP34, TTBK2, DNAI4, RP11-749H20.3, ZNF585B, DIPK2B, ATF2, DDHD1, HECA, ZNF772, ZNF197, ALG11, PRKCI, ASPA, CPN2,
LHFPL5, ZNF570, FABP2, CLK4, B3GAT1, USP45, MAGI2, DCAF10, RAB33B, PRDM14, PATE4, ZNF776, CCDC169, AP000769.1, DYNAP, ANKRD36B, ZNF490, MIER1, ZMYM6, JMJD1C, RALGAPA1, ANKRD36BP2, CLEC4E, ZBTB37, ZNF264,
EFCAB12, PFN1P2, POLN, CENPC, GPR83, GTF2IRD2B, PHC3, ELOA3P, ALDH6A1, FBXO25, RP11-226E21.4, EFCAB3, ZNF844, BICC1, SLC60A2, GTF2IRD2, ZC3H11A, ARHGAP12, SLC35F5, ZNF224, AC092881.1, CIAO2AP1, UBXN7, ZNF660, AC000367.1
